# positive regulation of protein localization to kinetochore

Organism: Homo sapiens
Source: miEAA, miRPathDB GO Biological process mature

microRNAs (1):
- hsa-miR-193b-3p
